# positive regulation of mitophagy (GO:1901526)

Organism: Mus musculus
Source: miEAA, GO Annotations indirect mature

microRNAs (16):
mmu-miR-876-5p, mmu-miR-5135, mmu-miR-883a-3p, mmu-miR-1199-5p, mmu-miR-9-5p, mmu-miR-3473c, mmu-miR-3082-5p, mmu-let-7b-5p, mmu-miR-139-5p, mmu-miR-3089-5p, mmu-miR-883b-3p, mmu-miR-363-5p, mmu-miR-1195, mmu-miR-759, mmu-miR-665-3p, mmu-miR-804
